N-acetylgalactosaminide beta-1,3-galactosyltransferase activity
Rattus norvegicus, Gene Ontology annotations

Catalysis of the reaction: an N-acetyl-alpha-D-galactosaminyl derivative + UDP-alpha-D-galactose = a beta-D-galactosyl-(1->3)-N-acetyl-alpha-D-galactosaminyl derivative + UDP + H+.

Identifier: GO:0016263
Synonyms: glycoprotein-N-acetylgalactosamine 3-beta-galactosyltransferase activity
Parent terms: is a UDP-galactosyltransferase activity; is a beta-1,3-galactosyltransferase activity; is a catalytic activity, acting on a glycoprotein
Aspect: molecular function
Evidence codes: IBA biological aspect of ancestor; IEA electronic annotation; ISO sequence orthology; ISS sequence or structural similarity

Genes annotated directly (1):
- C1galt1 (core 1 synthase, glycoprotein-N-acetylgalactosamine 3-beta-galactosyltransferase, 1): enables, IEA; ISS; IBA; ISO

Shown not to apply (1):
- C1galt1c1 (C1GALT1-specific chaperone 1): enables, ISS; ISO
